# protein mislocalized to nucleolus during mitotic telophase

Organism: Schizosaccharomyces pombe
Source: PomBase single-locus phenotype annotations

A cell phenotype observed in the vegetative growth phase of the life cycle in which a protein that is not normally found in the nucleolus is observed there during telophase of mitosis.

Genes whose perturbation gives this phenotype (1):
- clp1 (Cdc14 family protein phosphatase Clp1): clp1delta (deletion, microscopy) PMID:18951025

Identifier: FYPO:0004471
Synonyms: ectopic protein localization to nucleolus during mitotic telophase; protein mislocalised to nucleolus during mitotic telophase; protein mislocalised to nucleolus during telophase during vegetative growth; protein mislocalized to nucleolus during mitotic telophase during vegetative growth; protein mislocalized to nucleolus during telophase of mitosis
Parent terms: is a protein mislocalized to nucleus during vegetative growth
